Disease: Kufor-Rakeb syndrome
Species: Mus musculus
Database: Rat Genome Database disease ontology annotations
Description: An early-onset Parkinson's disease that is characterized by supranuclear gaze palsy, spasticity, and dementia and has material basis in homozygous or compound heterozygous mutation in the ATP13A2 gene, which encodes a lysosomal type 5 ATPase, on chromosome 1p36.
Identifier: DOID:0060556
Synonyms: autosomal recessive Parkinson's disease 9, juvenile-onset; autosomal recessive Parkinson disease 9; autosomal recessive Parkinson disease 9, juvenile onset; KRPPD; KRS; pallidopyramidal degeneration with supranuclear upgaze paresis and dementia
Parent terms: is a autosomal recessive disease; is a early-onset Parkinson's disease; is a syndrome
Evidence codes: IAGP association of genotype and phenotype; ISO sequence orthology

Genes annotated directly (1):
- Atp13a2 (ATPase type 13A2): IAGP from MouseDO; ISO from OMIM; ISO from ClinVar PMID:16199547; 1 more
